Organism: Mus musculus
Source: miEAA, GO Annotations indirect mature

microRNAs (11):
- mmu-miR-146a-5p
- mmu-miR-155-3p
- mmu-miR-15a-5p
- mmu-miR-16-5p
- mmu-miR-1941-5p
- mmu-miR-27a-3p
- mmu-miR-3069-3p
- mmu-miR-3095-3p
- mmu-miR-3102-3p
- mmu-miR-377-3p
- mmu-miR-378a-3p

microRNA set: regulation of RNA biosynthetic process (GO:2001141)
